# regulation of synapse pruning

Organism: Rattus norvegicus
Source: Gene Ontology annotations
Aspect: biological process
Evidence codes: EXP inferred from experiment; IDA direct assay; IEA electronic annotation; IEP expression pattern; IMP mutant phenotype; ISO sequence orthology; ISS sequence or structural similarity

Any process that modulates the frequency, rate or extent of synapse pruning.

Genes annotated directly (3):
- Cdk5 (cyclin-dependent kinase 5): involved in, EXP (occurs in Schaffer collateral - CA1 synapse) PMID:17143272; EXP (occurs in glutamatergic synapse; occurs in hippocampal formation) PMID:17143272; IDA (occurs in Schaffer collateral - CA1 synapse) PMID:17143272; IDA (occurs in glutamatergic synapse; occurs in hippocampal formation) PMID:17143272; 2 more
- Epha4 (Eph receptor A4): involved in, EXP (occurs in glutamatergic synapse; occurs in hippocampal formation) PMID:17143272; IDA (occurs in glutamatergic synapse; occurs in hippocampal formation) PMID:17143272; IEP (occurs in glutamatergic synapse; occurs in hippocampal formation) PMID:17143272; IMP (occurs in glutamatergic synapse; occurs in hippocampal formation) PMID:17143272
- Adgrg1 (adhesion G protein-coupled receptor G1): involved in, ISS; ISO

Genes annotated directly: involved in, IEA; ISO (4):
- Sarm1 (sterile alpha and TIR motif containing 1)
- C1ql1 (complement C1q like 1)
- Vangl2 (VANGL planar cell polarity protein 2)
- Adgrb3 (adhesion G protein-coupled receptor B3)

Genes annotated directly: involved in, ISO (4):
Cd47, Itgb1, Ngef, Plxnc1

Further genes annotated to more specific terms (2):
Kcnk13, Trem2

Identifier: GO:1905806
Synonyms: regulation of synapse clearance; regulation of synapse disassembly; regulation of synapse elimination; regulation of synapse removal
Parent terms: is a regulation of synapse organization
Regulates: regulates synapse pruning
Child terms with annotated genes: positive regulation of synapse pruning (1); regulation of excitatory synapse pruning (1)
